GO term: DNA (cytosine-5-)-methyltransferase activity
Species: Macaca mulatta
Database: Gene Ontology annotations
Description: Catalysis of the reaction: a 2'-deoxycytidine in DNA + S-adenosyl-L-methionine = a 5-methyl-2'-deoxycytidine in DNA + H+ + S-adenosyl-L-homocysteine.
Identifier: GO:0003886
Parent terms: is a S-adenosylmethionine-dependent methyltransferase activity; is a DNA-methyltransferase activity
Child terms with annotated genes: DNA (cytosine-5-)-methyltransferase activity, acting on CpG substrates (1)
Aspect: molecular function
Evidence codes: IBA biological aspect of ancestor; IEA electronic annotation

Genes annotated directly (3):
- DNMT1 (DNA methyltransferase 1): enables, IEA; IBA
- DNMT3A (DNA methyltransferase 3 alpha): enables, IBA; IEA
- DNMT3B (DNA methyltransferase 3 beta): enables, IEA
